Organism: Homo sapiens
Source: Harmonizome dataset CTD Gene-Chemical Interactions
Set type: chemical
Association: gene-chemical associations by manual literature curation
Measurement: association by literature curation

Genes (96):
- FOS (Fos proto-oncogene, AP-1 transcription factor subunit)
- PRKACA (protein kinase cAMP-activated catalytic subunit alpha)
- BAX (BCL2 associated X, apoptosis regulator)
- GCLM (glutamate-cysteine ligase modifier subunit)
- CDK5 (cyclin dependent kinase 5)
- HTRA2 (HtrA serine peptidase 2)
- PARP1 (poly(ADP-ribose) polymerase 1)
- JUN (Jun proto-oncogene, AP-1 transcription factor subunit)
- DNM1L (dynamin 1L)
- CASP9 (caspase 9)
- DLG4 (discs large MAGUK scaffold protein 4)
- PPP1R1B (protein phosphatase 1 regulatory inhibitor subunit 1B)
- TOR1A (torsin family 1 member A)
- DDIT3 (DNA damage inducible transcript 3)
- AKT2 (AKT serine/threonine kinase 2)
- AKT1 (AKT serine/threonine kinase 1)
- CAT (catalase)
- BCL2 (BCL2 apoptosis regulator)
- SLC6A4 (solute carrier family 6 member 4)
- ABCC9 (ATP binding cassette subfamily C member 9)
- DRD2 (dopamine receptor D2)
- GSTP1 (glutathione S-transferase pi 1)
- AIFM1 (apoptosis inducing factor mitochondria associated 1)
- TNF (tumor necrosis factor)
- FOSB (FosB proto-oncogene, AP-1 transcription factor subunit)
- DRD1 (dopamine receptor D1)
- SIRT1 (sirtuin 1)
- GDNF (glial cell derived neurotrophic factor)
- MYC (MYC proto-oncogene, bHLH transcription factor)
- TNFRSF1B (TNF receptor superfamily member 1B)
- PDYN (prodynorphin)
- TRH (thyrotropin releasing hormone)
- RPS6KA5 (ribosomal protein S6 kinase A5)
- NPY (neuropeptide Y)
- SHH (sonic hedgehog signaling molecule)
- GCLC (glutamate-cysteine ligase catalytic subunit)
- DDC (dopa decarboxylase)
- SOD1 (superoxide dismutase 1)
- KCNJ8 (potassium inwardly rectifying channel subfamily J member 8)
- RET (ret proto-oncogene)
- SPG7 (SPG7 matrix AAA peptidase subunit, paraplegin)
- MAPK8 (mitogen-activated protein kinase 8)
- MAPT (microtubule associated protein tau)
- NOS2 (nitric oxide synthase 2)
- ADORA2A (adenosine A2a receptor)
- PENK (proenkephalin)
- GFAP (glial fibrillary acidic protein)
- MAPK9 (mitogen-activated protein kinase 9)
- EGF (epidermal growth factor)
- NQO1 (NAD(P)H quinone dehydrogenase 1)
- GSR (glutathione-disulfide reductase)
- KCNJ11 (potassium inwardly rectifying channel subfamily J member 11)
- MAPK3 (mitogen-activated protein kinase 3)
- EN2 (engrailed homeobox 2)
- JUNB (JunB proto-oncogene, AP-1 transcription factor subunit)
- ERN1 (endoplasmic reticulum to nucleus signaling 1)
- ATF4 (activating transcription factor 4)
- EIF2A (eukaryotic translation initiation factor 2A)
- GRIN2B (glutamate ionotropic receptor NMDA type subunit 2B)
- GRIN1 (glutamate ionotropic receptor NMDA type subunit 1)
- EN1 (engrailed homeobox 1)
- PARK7 (Parkinsonism associated deglycase)
- SNCA (synuclein alpha)
- TH (tyrosine hydroxylase)
- HAX1 (HCLS1 associated protein X-1)
- HMOX1 (heme oxygenase 1)
- TIMP2 (TIMP metallopeptidase inhibitor 2)
- MT2A (metallothionein 2A)
- RASGRP1 (RAS guanyl releasing protein 1)
- EIF2AK3 (eukaryotic translation initiation factor 2 alpha kinase 3)
- MAFK (MAF bZIP transcription factor K)
- PTGS2 (prostaglandin-endoperoxide synthase 2)
- NFE2L2 (NFE2 like bZIP transcription factor 2)
- RELA (RELA proto-oncogene, NF-kB subunit)
- ABCC8 (ATP binding cassette subfamily C member 8)
- CYBB (cytochrome b-245 beta chain)
- SPP1 (secreted phosphoprotein 1)
- HSPA5 (heat shock protein family A (Hsp70) member 5)
- CASP3 (caspase 3)
- DRD3 (dopamine receptor D3)
- NFKBIA (NFKB inhibitor alpha)
- SLC6A3 (solute carrier family 6 member 3)
- KEAP1 (kelch like ECH associated protein 1)
- AKT3 (AKT serine/threonine kinase 3)
- NAIP (NLR family apoptosis inhibitory protein)
- MAPK1 (mitogen-activated protein kinase 1)
- PRKCD (protein kinase C delta)
- GRM1 (glutamate metabotropic receptor 1)
- POMC (proopiomelanocortin)
- TP53 (tumor protein p53)
- NR3C1 (nuclear receptor subfamily 3 group C member 1)
- DLG1 (discs large MAGUK scaffold protein 1)
- PRKN (parkin RBR E3 ubiquitin protein ligase)
- EPHB1 (EPH receptor B1)
- COMT (catechol-O-methyltransferase)
- NOS1 (nitric oxide synthase 1)

Set: Oxidopamine
A benzenetriol that is phenethylamine in which the hydrogens at positions 2, 4, and 5 on the phenyl ring are replaced by hydroxy groups. It occurs naturally in human urine, but is also produced as a metabolite of the drug DOPA (used for the treatment of Parkinson's disease). (Chemical Entities of Biological Interest Ontology, CHEBI_78741)
Link: http://ctdbase.org/detail.go?type=chem&acc=D016627
